# QUISQUALIC ACID

Organism: Homo sapiens
Source: DSigDB
Evidence: ChEMBL activity

Targets (3):
- EHMT2 (euchromatic histone lysine methyltransferase 2): Potency 10000.0 nM
- KDM4A (lysine demethylase 4A): Potency 3981.1 nM
- KDM4E (lysine demethylase 4E): Potency 10000.0 nM; Potency 19952.6 nM
